SEC61G
Homo sapiens, miEAA, NPInter precursor

microRNAs (5):
hsa-mir-1260b, hsa-mir-148a, hsa-mir-6838, hsa-mir-421, hsa-mir-148b
